# GOBP_REGULATION_OF_LOCOMOTION_INVOLVED_IN_LOCOMOTORY_BEHAVIOR

Organism: Homo sapiens
Source: MSigDB 2026.2.Hs, GO biological process

regulation of locomotion involved in locomotory behavior

Members (5):
CARTPT, DRD2, GHSR, VPS35, GRIA1

Exact source: GO:0090325
